Organism: Homo sapiens
Source: ChEA3 tissue library, retina
Content: genes co-expressed with the factor in samples of this tissue

Co-expressed genes (300):
MS4A4E, HPS6, POLR2L, RPL15P3, ECI2, TALDO1, SNX19P3, PYCR3, ARPC4, TMEM250, CREB3, TSPAN4, ANXA7, CUEDC2, S100A13, AB019441.29, RPS9, CENPB, AP2S1, NELFB, DECR2, TMEM187, POLD2, LINC00265-2P, FADD,
AC006014.7, CTB-50E14.5, SLC35B2, PRELID1, RPL24P2, FTCDNL1, YIF1B, POLRMTP1, METRN, DNPEP, TSPO, RP11-756P10.3, HK2P1, RPL7AP6, TRADD, AKIP1, PSMB8, BORCS8-MEF2B, LMNA, IKBKG, PRELID1P1, NANS, TUBGCP2, COA4, C11orf68,
SNX17, CSPG4P13, FTH1P8, FAH, TSR3, CMC4, MRPL28, RPS6KA4, RITA1, S100A16, ICAM3, DDX54, TBL2, RP3-445O10.1, FPGS, ARL2, RP1-317E23.6, ARPC1A, PSMB10, GSTO1, BRMS1, ARL6IP4, CD63, PMS2P4, B3GNT9,
SLC2A4RG, SHROOM1, TOMM34, BCAP31, POLR2E, B9D2, JOSD2, RP11-977G19.10, STK16, MRPL23, XPNPEP1, GALE, MTHFS, DOK1, RP11-676F20.2, RP13-672B3.2, PACSIN3, FLOT1, CHCHD1, RP1-199J3.5, NOC4L, MBLAC1, AC097523.1, HGH1, CA5BP1,
PARP3, DOLK, TIMM13, FBXL8, DRAP1, RPL17P43, RAB34, UROD, RPSAP5, MRPL52, RP11-259P6.3, ZNRD2, AP000350.10, RPL13AP23, MRPL12, MPG, CDKN2A, AP5B1, ACOT2, RP11-407P2.1, CD151, SH3BGRL3, CISD3, NDUFC2-KCTD14, NTN4,
MRPL14, DHRS4, SLC10A3, PPIF, BRI3, MAP3K11, VEPH1, EIF2S2P3, CCDC102A, RPL10AP2, STX4, ZNF511, COMMD5, GFUS, UNC45A, NUDT18, IFI35, MEPCE, DDX28, SHISA4, ECHS1, CMTM7, ITGA7, PSMC3, WBP1LP2,
GSDMD, METTL26, BLOC1S4, RP11-113C12.2, MRPS24, LDLRAD2, TNIP2, HSPBP1, RAB1B, ALG1, ACSF2, DNASE1L1, PMS2P10, RPS24P8, COPRS, PTPA, EMD, AC083899.3, HINT1, CTD-2033A16.2, GGN, MED22, MRPS16, RPS2P5, AGPAT2,
FTH1P7, CHURC1-FNTB, MIF4GD, DYNC2I2, MALSU1, TPT1P2, CARD19, RP1-290I10.2, PLS3, RPUSD1, WDR18, ZNF579, TNFRSF1A, CIAO3, RAB32, RNF25, LENG1, RPLP1, URM1, LAMTOR1, ACTN4P1, MRPL17, AC004967.7, FTH1P20, NUBP2,
MGST1, PARP4P2, PRR22, SNAPC2, RP11-196G11.1, NR1H3, RPL36AL, C1orf53, TBL3, HSP90AB2P, TWF2, RBM42, TOR4A, ADISSP, CHLSN, DNAJB12, CHIC2, MVP, RP11-321N4.5, RPP25L, TSSK6, MRPL43, PPIAP33, KRT18P49, RP11-1035H13.3,
GPX1, DHX58, CTD-2545G14.7, SRA1, NTMT1, PLIN3, EHBP1L1, YDJC, ELOVL1, SHLD2P1, CLIC4P3, TMED1, TRIP6, SLC39A13, FBXL9P, WASHC2FP, DGKQ, NDUFV2P1, ABCB8, GAPDHP40, ABC13-48559800H2.1, SYNJ2BP-COX16, SERPINB6, RP11-680G24.4, SLX1B,
TPRA1, IFRD2, SZRD1, CIB1, TMEM129, AC090804.1, GADD45GIP1, RIN1, CCDC107, PPP1R14B, KRT8P47, RPL35P5, NUBP1, MRPS12, RP11-651P23.4, PNPLA2, SLC16A3, FOXD1, SYDE1, KCNIP3, RNF216, PRR13, GMPPB, UFSP1, GNAI2,
CDPF1, RP3-347M6.1, PRR34, PLEKHF1, AC007969.5, LRRC8E, HMBS, EIF6, MBD3, AVEN, NMRAL1, LGALS1, RP11-367G18.2, DEXI, RP11-278L15.6, RP11-577H5.5, CCDC61, ANXA2, NAIF1, UBL4A, TIMMDC1, FIBP, ALG1L9P, MRPL4, AC109829.2

Transcription factor: TBPL2 (TATA-box binding protein like 2)
